Organism: Canis lupus familiaris
Source: Gene Ontology annotations
Aspect: molecular function
Evidence codes: IBA biological aspect of ancestor; IEA electronic annotation

Genes annotated directly (5):
- NUDT19 (nudix hydrolase 19): enables, IEA
- NUDT8 (nudix hydrolase 8): enables, IEA
- FITM1 (fat storage inducing transmembrane protein 1): enables, IEA
- FITM2 (fat storage inducing transmembrane protein 2): enables, IEA; IBA
- NUDT7 (nudix hydrolase 7): enables, IEA; IBA

GO term: coenzyme A diphosphatase activity
Catalysis of the reaction: an acyl-coenzyme A or its derivatives + H2O = adenosine 3',5'-bisphosphate + an acyl-4'-phosphopantetheine + 2 H+. This reaction can also use coenzyme A as a substrate.
Identifier: GO:0010945
Parent terms: is a pyrophosphatase activity
